negative regulation of lipid biosynthetic process
Rattus norvegicus, Gene Ontology annotations

Any process that stops, prevents, or reduces the frequency, rate or extent of the chemical reactions and pathways resulting in the formation of lipids.

Identifier: GO:0051055
Synonyms: down regulation of lipid biosynthetic process; down-regulation of lipid biosynthetic process; downregulation of lipid biosynthetic process; negative regulation of lipid anabolism; negative regulation of lipid biosynthesis; negative regulation of lipid formation
Parent terms: is a negative regulation of biosynthetic process; is a negative regulation of lipid metabolic process; is a regulation of lipid biosynthetic process
Regulates: negatively regulates lipid biosynthetic process
Child terms with annotated genes: negative regulation of triglyceride biosynthetic process (6); negative regulation of steroid biosynthetic process (37); negative regulation of fatty acid biosynthetic process (27); negative regulation of phospholipid biosynthetic process (7); negative regulation of sphingolipid biosynthetic process (6); negative regulation of retinoic acid biosynthetic process (2)
Aspect: biological process
Evidence codes: IEA electronic annotation; ISO sequence orthology; ISS sequence or structural similarity

Genes annotated directly (10):
- Asxl3 (ASXL transcriptional regulator 3): involved in, IEA; ISO
- Ccdc3 (coiled-coil domain containing 3): acts upstream of or within, ISO
- Ceacam1 (CEA cell adhesion molecule 1): involved in, ISS; ISO
- Gper1 (G protein-coupled estrogen receptor 1): involved in, ISS; ISO
- Mir9-1 (microRNA 9-1): acts upstream of, ISO
- Mir9-2 (microRNA 9-2): acts upstream of, ISO
- Mir9-3 (microRNA 9-3): acts upstream of, ISO
- Mup4l1 (major urinary protein 4 like 1): involved in, ISS
- Obp2a (odorant binding protein 2A): acts upstream of or within, ISO
- Serpina12 (serpin family A member 12): acts upstream of or within, ISO

Genes annotated directly: involved in, ISO (4):
- Mir1a-1 (microRNA 1a-1)
- Mir206 (microRNA 206)
- Mir1 (microRNA 1)
- Apoe (apolipoprotein E)

Further genes annotated to more specific terms (71):
- Pdgfb (platelet derived growth factor subunit B)
- Dkkl1 (dickkopf like acrosomal protein 1)
- Ubr4 (ubiquitin protein ligase E3 component n-recognin 4)
- Akr1c3 (aldo-keto reductase family 1, member C3)
- Klhl25 (kelch-like family member 25)
- Erlin1 (ER lipid raft associated 1)
- Prl (prolactin)
- Sik1 (salt-inducible kinase 1)
- Brca1 (BRCA1, DNA repair associated)
- Prox1 (prospero homeobox 1)
- Wnt4 (Wnt family member 4)
- Insig2 (insulin induced gene 2)
- Sphk1 (sphingosine kinase 1)
- Atg7 (autophagy related 7)
- Erlin2 (ER lipid raft associated 2)
- Insig1 (insulin induced gene 1)
- Ormdl2 (ORMDL sphingolipid biosynthesis regulator 2)
- Wdtc1 (WD and tetratricopeptide repeats 1)
- Snai2 (snail family transcriptional repressor 2)
- Nfkb1 (nuclear factor kappa B subunit 1)
- Dkk3 (dickkopf WNT signaling pathway inhibitor 3)
- Gfi1 (growth factor independent 1 transcriptional repressor)
- Cyp7a1 (cytochrome P450 family 7 subfamily A member 1)
- Nr0b1 (nuclear receptor subfamily 0, group B, member 1)
- Idi2-ps1 (isopentenyl-diphosphate delta isomerase 2, pseudogene 1)
- Hrh1 (histamine receptor H 1)
- Ggcx (gamma-glutamyl carboxylase)
- Atp1a1 (ATPase Na+/K+ transporting subunit alpha 1)
- Mir30c2 (microRNA 30c-2)
- Angptl4 (angiopoietin-like 4)
- Ormdl1 (ORMDL sphingolipid biosynthesis regulator 1)
- Acadl (acyl-CoA dehydrogenase, long chain)
- Pde8b (phosphodiesterase 8B)
- Malrd1 (MAM and LDL receptor class A domain containing 1)
- Mir204 (microRNA 204)
- Tmx1 (thioredoxin-related transmembrane protein 1)
- Sirt1 (sirtuin 1)
- LOC134482634 (isopentenyl-diphosphate delta-isomerase 2-like)
- Fancd2os (FANCD2 opposite strand)
- Mir30c1 (microRNA 30c-1)
- Chlsn (cholesin)
- Kif12 (kinesin family member 12)
- Mir33 (microRNA 33)
- Apoc3 (apolipoprotein C3)
- Trib3 (tribbles pseudokinase 3)
- Abca2 (ATP binding cassette subfamily A member 2)
- Acadvl (acyl-CoA dehydrogenase, very long chain)
- Prmt3 (protein arginine methyltransferase 3)
- Cop1 (COP1, E3 ubiquitin ligase)
- LOC134484812 (isopentenyl-diphosphate delta-isomerase 2-like)
- Fgf19 (fibroblast growth factor 19)
- Pibf1 (progesterone immunomodulatory binding factor 1)
- Dcaf5 (DDB1 and CUL4 associated factor 5)
- LOC134482631 (isopentenyl-diphosphate delta-isomerase 2-like)
- Idi2 (isopentenyl-diphosphate delta isomerase 2)
- Mir342 (microRNA 342)
- Pdgfa (platelet derived growth factor subunit A)
- Mir98 (microRNA 98)
- Snai1 (snail family transcriptional repressor 1)
- Mir132 (microRNA 132)
- LOC134482635 (isopentenyl-diphosphate delta-isomerase 2-like)
- Apoc1 (apolipoprotein C1)
- Nr1h4 (nuclear receptor subfamily 1, group H, member 4)
- Rest (RE1-silencing transcription factor)
- Ormdl3 (ORMDL sphingolipid biosynthesis regulator 3)
- Marchf6 (membrane associated ring-CH-type finger 6)
- Lpcat1 (lysophosphatidylcholine acyltransferase 1)
- Bmp2 (bone morphogenetic protein 2)
- Bmp5 (bone morphogenetic protein 5)
- Mir185 (microRNA 185)
- Lpin1 (lipin 1)
